GAD Gene-Disease Associations
Organism: Homo sapiens
Source: Harmonizome
Gene-disease associations curated from genetic association studies

preeclampsia; eclampsia: MTHFR
  A hypertension occurring during pregnancy characterized by large amounts of protein in the urine (proteinuria) and edema, usually by the last trimester of pregnancy. (Human Disease Ontology, DOID_10591)
spt: CD14, IFNG
dilatation, pathologic; tetralogy of fallot: FBN1
  disease cluster belonging to disease group unknown (Genetic Association Database)
eye: DENND2A, ESRRG, MYH9, PEX14, SCFD2, TSHR
  An organ of sight; especially: a nearly spherical hollow organ that is lined with a sensitive retina, is lodged in a bony orbit in the skull, is the vertebrate organ of sight, and is normally paired. (BRENDA Tissue and Enzyme Source Ontology, BTO_0000439)
coffin-lowry syndrome.: RPS6KA3
  OMIM mapping confirmed by DO. [SN]. (Human Disease Ontology, DOID_3783)
remission, spontaneous; retinopathy of prematurity: ACE
  disease cluster belonging to disease group unknown (Genetic Association Database)
prenatal exposure delayed effects; starvation: PPARG
  disease cluster belonging to disease group reproduction (Genetic Association Database)
myeloproliferative disease: JAK2, MPL
  A hematopoietic cancer that derives_from the blood-forming stem cells of the bone marrow. (Human Disease Ontology, DOID_4960)
neoplasms; neutropenia: SLCO1B1, UGT1A1
  disease cluster belonging to disease group cancer (Genetic Association Database)
angioedema: ACE, XPNPEP2
  condition similar to urticarai but with swelling occuring in a lower layer of the dermis as well as in the subcutis (Experimental Factor Ontology, EFO_0005532)
asthma; dermatitis, atopic;: FLG
  disease cluster belonging to disease group immune (Genetic Association Database)
spt (cockroach): HLA-DRB1
  disease cluster belonging to disease group immune (Genetic Association Database)
west nile virus: OASL, RNASEL
amnesia; brain injuries: APOE
  disease cluster belonging to disease group unknown (Genetic Association Database)
ophthalmia, sympathetic: HLA-C, HLA-DQA1, HLA-DRB1, IL10, LTA, TNF
diarrhea, infantile: APOE
ectopia lentis; marfan syndrome: FBN1
  disease cluster belonging to disease group unknown (Genetic Association Database)
hypophosphatasia: ALPL
  OMIM mapping confirmed by DO. [SN]. (Human Disease Ontology, DOID_14213)
enterocolitis, necrotizing: TNF
vitreous amyloidosis: TTR
  disease cluster belonging to disease group other (Genetic Association Database)
self-harm behavior: HTR1B, TPH1
  disease cluster belonging to disease group psych (Genetic Association Database)
pregnancy complications; prenatal exposure delayed effects: SLC6A4
  disease cluster belonging to disease group reproduction (Genetic Association Database)
h-thyroiditis: CTLA4
  disease cluster belonging to disease group immune (Genetic Association Database)
lafora disease: EPM2A, NHLRC1
  OMIM mapping confirmed by DO. [SN]. (Human Disease Ontology, DOID_3534)
power/sprint performance: HIF1A
  disease cluster belonging to disease group other (Genetic Association Database)
connatal pelizaeus-merzbacher disease: PLP1
  disease cluster belonging to disease group other (Genetic Association Database)
spastic paraplegia: SPAST
  Spasticity and weakness of the leg and hip muscles. (Human Phenotype Ontology, HP_0001258)
ceruloplasmin: HP
athletic injuries; brain concussion: APOE
  disease cluster belonging to disease group unknown (Genetic Association Database)
inattentive symptoms: IL16, SLCO3A1, ZNF423
  disease cluster belonging to disease group psych (Genetic Association Database)
